# Hereditary Sensory Autonomic Neuropathy, Type 1

Organism: Homo sapiens
Source: Enrichr library DisGeNET
Set type: genes associated with a disease
Resource: https://www.disgenet.org

Genes (16):
- ATL1 (atlastin GTPase 1)
- AGXT (alanine--glyoxylate aminotransferase)
- NTRK1 (neurotrophic receptor tyrosine kinase 1)
- SPTLC2 (serine palmitoyltransferase long chain base subunit 2)
- RAB7A (RAB7A, member RAS oncogene family)
- ATL3 (atlastin GTPase 3)
- RETREG1 (reticulophagy regulator 1)
- CCT4 (chaperonin containing TCP1 subunit 4)
- RAB7B (RAB7B, member RAS oncogene family)
- SCN11A (sodium voltage-gated channel alpha subunit 11)
- NGF (nerve growth factor)
- MFN2 (mitofusin 2)
- SPTLC1 (serine palmitoyltransferase long chain base subunit 1)
- KIF1B (kinesin family member 1B)
- NFIL3 (nuclear factor, interleukin 3 regulated)
- DNMT1 (DNA methyltransferase 1)
